# ass1

Organism: Homo sapiens
Source: Harmonizome dataset GeneRIF Biological Term Annotations
Set type: biological term
Association: gene-biological term associations from literature-supported statements describing functions of genes
Measurement: association by literature curation

argininosuccinate synthase 1. The protein encoded by this gene catalyzes the penultimate step of the arginine biosynthetic pathway. There are approximately 10 to 14 copies of this gene including the pseudogenes scattered across the human genome, among which the one located on chromosome 9 appears to be the only functional gene for argininosuccinate synthetase. Mutations in the chromosome 9 copy of this gene cause citrullinemia. Two transcript variants encoding the same protein have been found for this gene. [provided by RefSeq, Aug 2012] (NCBI Entrez Gene Database, 445)

Genes (4):
- ASS1 (argininosuccinate synthase 1)
- ASL (argininosuccinate lyase)
- SLC25A13 (solute carrier family 25 member 13)
- KLF4 (KLF transcription factor 4)
